GO term: dihydrofolate synthase activity
Species: Aspergillus nidulans FGSC A4
Database: Gene Ontology annotations
Description: Catalysis of the reaction: ATP + dihydropterate + L-glutamate = ADP + phosphate + dihydrofolate.
Identifier: GO:0008841
Parent terms: is a acid-amino acid ligase activity
Aspect: molecular function
Evidence codes: IBA biological aspect of ancestor; IEA electronic annotation

Genes annotated directly (1):
- ANIA_04384 (dihydrofolate synthase): enables, IBA; IEA
